Organism: Homo sapiens
Source: DisGeNET, all sources
Class: Congenital Abnormality

Score 0.3 or more (1):
- COMP (cartilage oligomeric matrix protein)

Score below 0.1, mostly text-mined (18):
- COL9A2 (collagen type IX alpha 2 chain)
- COL9A3 (collagen type IX alpha 3 chain)
- COL9A1 (collagen type IX alpha 1 chain)
- SCN8A (sodium voltage-gated channel alpha subunit 8)
- MATN3 (matrilin 3)
- ACAN (aggrecan)
- CANX (calnexin)
- COL2A1 (collagen type II alpha 1 chain)
- COL10A1 (collagen type X alpha 1 chain)
- HAPLN1 (hyaluronan and proteoglycan link protein 1)
- DCN (decorin)
- DMD (dystrophin)
- EPHA3 (EPH receptor A3)
- FGFR3 (fibroblast growth factor receptor 3)
- GLS (glutaminase)
- P4HB (prolyl 4-hydroxylase subunit beta)
- SPARC (secreted protein acidic and cysteine rich)
- MMRN1 (multimerin 1)

Disease: Pseudoachondroplasia
UMLS: C0410538
